Compound: RO3301012-000
Species: Homo sapiens
Database: Probes & Drugs

Targets (9):
- ACOX1 (acyl-CoA oxidase 1): inhibitor; biochemical pActivity 7.01
- CAMK2B (calcium/calmodulin dependent protein kinase II beta): inhibitor; biochemical pActivity 6.19
- CDC7 (cell division cycle 7): inhibitor; biochemical pActivity 5.74
- FN3KRP (fructosamine 3 kinase related protein): inhibitor; biochemical pActivity 5.89
- NQO1 (NAD(P)H quinone dehydrogenase 1): inhibitor; biochemical pActivity 5.81
- PDXK (pyridoxal kinase): inhibitor; biochemical pActivity 5.7
- RIPK2 (receptor interacting serine/threonine kinase 2): inhibitor; biochemical pActivity 6.11
- SLC25A4 (solute carrier family 25 member 4): inhibitor; biochemical pActivity 5.73
- SLC25A6 (solute carrier family 25 member 6): inhibitor; biochemical pActivity 5.73
